Organism: Homo sapiens
Source: DSigDB
Evidence: PubChem bioassay activity

Targets (1):
- NFE2L2 (NFE2 like bZIP transcription factor 2): Potency 19.3312 uM

Compound: Methyl 4-hydroxybenzoate
